ZNF639 (zinc finger protein 639) (part 1 of 4)
Homo sapiens, GTRD 20.06

Method: at least one ChIP-seq meta-cluster of the factor in the promoter, -1000 to +100 bp from the transcription start site

Bound genes (13117):
PITPNB ARF4 ENSG00000253320 CLK4 AC103702.1 CCDC51 MZT1 SNRPB2 CDKAL1 UTP18 PABIR2 TXNRD3 BLTP3A PHF7 TTLL7 ZCCHC7 ENSG00000226803 GTF2IRD1P1 MHENCR CDC42BPA AC087521.3 ACSM5 COPS7A GNB1-DT MTMR3
SACS EIF2D RPAIN ALAS1 ENSG00000278013 ZC3H18 MTM1 LOC124900275 HAUS1 CAAP1 HARS1 EAF2 PLRG1 LTBP3 ING5 ATG10 STOX1 LRRC63 AFMID NF2 AMOTL2 MCM3AP-AS1 FOXK2 ATOSB PNISR
UBC PPP4R1 ENSG00000259753 DCBLD1 AP001178.1 SFMBT1 PRTFDC1 ENSG00000260156 SAMHD1 UBE2D4 FRG1 AL160313.1 RBM42 MEF2D ZFP90 PIP5K1A BUD13-DT ACVR2A PUDP AC004832.4 DPP8 STPG3-AS1 ENSG00000254635 LTA4H DDB2
ZNF181 ZNF516 ENSG00000232445 C1orf50 ZNF510 H2BC4 AL392172.1 FAM111A DTNBP1 LRRC27 SMAD2 COPS3 ARHGAP45 SLAIN2 TSSC4 GPRC5C LRP4-AS1 ADSL TARBP2 SCOC C1QL1 DBP GFOD1 PRR4 NDUFS8
C19orf38 RUSF1 SLC25A33 PANK3 MROH6 PRKAG1 ENSG00000228485 MAN2A2 DHRS13 CCDC148 TEX10 SRSF7 NKIRAS1 AP1G1 RAB5IF ENSG00000236200 SECISBP2 VPS33B GPD1L HJURP CPB2-AS1 MIR1470 SPATA2L BCKDK SLC25A3
AC027644.3 PALD1 LURAP1L-AS1 C11orf96 DHDH FPGS LOC124905119 TRIM4 AGA AL139286.2 RASD1 FAM110A PHB2 DYNLL2-DT ERAP1 SOCS4 C19orf47 CA13 ENSG00000267179 SPTAN1 MT2A AC099524.1 ZNF487 ATG7 ELP3
TPPP TDG ZNF277 ZNF514 BRMS1 ARHGEF2-AS2 MAF1 WDFY3-AS2 BCKDHA PIAS2 EBNA1BP2 ENSG00000266904 ZKSCAN1 FBXO34-AS1 IBTK MELK KLF4 SPRY3 MBD4 C11orf24 ENSG00000245910 C8orf76 BAP1 EPG5 SCAPER
SLBP KPNA1 SULF2 ZFHX2 ZAR1L ENSG00000256028 TSC22D4 TUT7 TFRC MCPH1-DT STAG3L3 RPS12 ENSG00000229970 DDAH2 GART JAK2 PUS3 MATN1-AS1 SCAT1 ZNF594-DT ENSG00000225760 ENSG00000242073 PDIA5 KLF7 SLC27A2
PIGF CANX ENSG00000279565 RBBP7 RABGEF1 ALX4 STAG3L5P CADM4 ENSG00000254692 SHCBP1 DUSP7 INTS3 STX5 BNIP3L ENSG00000260018 LIN28B-AS1 MON1A ALPL MIR2113HG AFF4-DT AL139384.2 CRCP RPS5 CLUH XBP1
ENSG00000235237 DIS3L2 DCAF5 TTC16 SYT14 MRPS11 ENSG00000229582 LOC100419928 AC005696.1 NDUFS2 ZFYVE1 ZBED8L NOC2LP1 TDP1 ITSN2 SLC75A1 DENND5B RPS20 KANK4 CDC37L1-DT SOS1 ELL DLX4 ENSG00000273015 PTTG1
SLC39A10 C2orf76 DNAAF8 DBN1 ENSG00000262099 SNAP25-AS1 HIF1A ALDH6A1 ALKBH3 MOSPD2 TAMM41 CIAPIN1 LINC00656 ENSG00000197912 TYW2 TPH2 CFL1P1 SLC28A2-AS1 CPSF6 CD72 NSUN4 LINC02983 GTF2A1 SPTBN4 SLC25A30
XPOT MTMR10 RILPL1 ROPN1L TBC1D2B TIMM23B HMG20A ADM BAHD1 ACADM PRKAR2A-AS1 SPECC1L URM1 ENSG00000254348 NIPA2 SYS1 SMG8 GXYLT2 POMK ENSG00000228801 AL356309.2 COPS2 H3C10 ENSG00000263020 ZSWIM5
ARHGAP5 TBC1D17 BLOC1S5-TXNDC5 H4C1 LCOR DCUN1D1 PGAP3 ENSG00000259784 ENDOV ENSG00000231294 HMOX2 MAGED2 PLEKHB1 GABARAP PDE5A AC013394.1 ENSG00000260742 AL136141.1 BACE1 THAP7-AS1 LAMC1 LOC101927377 SFTA2 TMEM9B SOCS3
MCTP1 INTS14 CHCHD2P1 ESR2 SYT7 AC104534.1 AUNIP FBXO36 RAD17 HMGN2 CPEB1 ENSG00000262633 UBE2J2 ATP5F1D ANP32E TAF1B LAMP2 SERINC1 ARFGEF1-DT TLCD2 PLAA AC233280.1 NUDT19 AC006116.9 SNAI3-AS1
ERO1A AP000350.5 CPQ SMG6 PPEF1 ENSG00000267990 DTYMK DNAAF9 EIF3E SYNCRIP CISD3 LOC124904154 SUDS3 EMSY-DT SNORD46 MIR130AHG MIR5087 SKAP2 ENSG00000261553 POLR2C KRTAP1-3 SEC16A ZNF292 RRN3P1 BRPF1
C15orf40 RPL34-DT GVQW3 GATA6 MRPS18C LIPT2 AK6 ENSG00000260729 PCED1B NUDCD1 KIFC2 SYTL2 ENSG00000186301 BTBD9 GSK3B-DT ANXA2 FNBP4 ENSG00000176933 CRYZL2P CEACAM16-AS1 KIFC1 NRAV NOA1 SLC7A7 EPOR
SYBU USP4 ELOVL1 ENSG00000280233 SRRT AKIRIN1 DMAC2L EIF5B AC092143.2 KBTBD4 ZNF83 ENSG00000267140 MNT ZEB2 IRF3 AL663074.1 ENSG00000214189 C1orf21 SBNO2 JPX CDK11B IL18R1 ZNF740 BATF3 SLC15A4
MSTO1 ENSG00000262587 TEX2 AC114488.3 ENSG00000265008 DPH5-DT RNA5SP146 KIF13B LOH12CR2 DZIP3 LOC101928087 ENSG00000256950 HGSNAT ACAD10 MIR4470 LOXL1 AL590385.1 POGLUT3 TMTC3 XPO6 USP47 NUP88 HEMGN DCTN6-DT TMA16
CFAP119 LOC124900372 ANTKMT EVI5L WDR53 TENM4 TNKS2 STUB1 CCNT2 ZFAND5 CHRNB2 NCOR1 SCCPDH AC245014.1 SLC4A1AP ENSG00000235944 ENSG00000249650 ZYG11B CADM1 RANGRF ALKBH7 STK11IP MYPOP LOC100505942 JMJD8
PITX3 ACAD8 SLC39A8 SCRT1 ENSG00000258186 NUP214 BAIAP2 CNBP XPNPEP3 AL020997.2 CCDC171 AL360012.1 NBR2 RAE1 SLC8B1 USP38-DT RUSF1-DT FASTKD5 MIR1289-1 ZCCHC9 SPHK2 ETFDH NCAPG ENSG00000257135 DOCK4
ITPRID2 SPIN3 HNRNPK CARNMT1 SAP30BP ZNF280B PARP4 TERLR1 C6orf62 MECR RNVU1-15 SDC1 PLSCR3 PCK2 FLVCR1-DT FLT3LG ENSG00000276087 Vault-3 SPO11 MED23 ARMC7 SLC71A1 UBXN6 SLC38A12 TMEM179
C1orf52 DCTN1 ERCC4 LOC105371240 KIAA1586 SHLD2P1 DNMT1 TUBA1A SLC25A16 ATP11C ZFYVE16 HCFC1 IGHMBP2 OSBP2 ENSG00000283635 CDAN1 RFT1 RN7SL3 ENSG00000254536 ENSG00000274922 CHD9 ACTN4 RPLP2 CDK2AP2 MS4A13
RABL2A CETN2 ENSG00000260778 ISCU AC074029.3 MAML2 RRS1-DT PIP4K2B PRICKLE3 PRKCSH COX20 MORF4L2 RNF185 AL158847.1 RBM14 CHKB-CPT1B SLC22A31 AC092944.1 PHF8 BCDIN3D-AS1 PPP1R14B-AS1 COX5B NUDT2 ENSG00000239465 LUC7L
ATXN7L1 MARS2 ZNF182 TTC23 FAM149B1 LSP1P4 DNAJC25 SYS1-DBNDD2 PTP4A1 ENSG00000228702 GALNS FLII PCNX3 CNTROB PRKCQ-AS1 SLC60A2-DT ENSG00000280340 PDE6D PPP6C ZNF653 POLR3B ENSG00000227799 PHF5A PLEKHA8 DHDDS
TUBA1B NARF ENSG00000280671 ENSG00000267385 FLRT3 GK CSNK2A2 TNFRSF12A BEND3 APLP2 UHRF2 FAM222A ENSG00000203441 SVIL-AS1 INPP5K LINC00689 GOT1-DT TEFM LIN54 RAC3 AL590822.1 ENSG00000156273 ALKBH2 ADGRL1-AS1 DNAJB14
DNAAF6 ENSG00000264772 MIR4500HG ARID1A DSCAML1 KLHL21 FAM171A2 AC051619.6 POP1 TWSG1-DT MRPL16 SDF4 SRR TMCO4 SRA1 AC099811.5 RRAGC HOOK1 TPPP3 RPL32 UBE2Q2P6 ASB16-AS1 NYAP1 ZNF511-PRAP1 MEF2C
SCN3B GIPC1 AC093152.1 ZNF22-AS1 UMPS TUBA3FP MON1B COLGALT1 NR2C1 FAM8A1 AC026803.2 DMXL1 SPRING1 LTB4R2 TRO NR2F1-AS1 LYSMD4 U2SURP-AS1 RBBP8 MIR194-1 RIDA ZWINT AC008735.2 TMEM39B WDTC1
GNL3L PABPC1 NRDE2 MRPL20 CEP170B INSR ENSG00000279650 PIN4 ARMC2 LYPLA2 NUDT8 FOXN3 SLC26A5 KLHDC3 AL731577.2 SEMA6C GLRX3 DIPK2A ENSG00000267002 ARRDC2 TRNAU1AP RN7SK FAM43B GPT2 DYNLT2
PXMP2 NFXL1 ADPRS SRARP ZNF805 SVOP KPNA5 CRBN ENSG00000224441 TNPO1 GCH1 GORASP1 LMO4 ENSG00000259595 TMEM38A MARCHF2 SEPSECS MAFG CCDC137 OR5BA1P AL356488.2 H2BC21 SREBF2 PRSS23 APEH
ST7-AS1 CHD9NB MRPL49 SLU7 AC023300.1 MIR3153 DAB1 TFE3 RASSF3-AS1 ELFN1-AS1 ZNF627 ZNF25 TLN1 SETD1B SKI ZNF408 ZNF34 UBASH3B UTS2B SLC30A6 TPTEP1 PSMD7 CDC42 ENSG00000224418 ENSG00000246323
GBE1 TNFAIP3 PRXL2B ISYNA1 PIK3C2B BCL9 ZNF7 ITGB5 LENG8 MIR6500 KCTD16 IRGQ NUCB1-AS1 CAMK2N1 TAF7 KRABD4 ENSG00000260498 GABPB1 ENSG00000275613 ZNF251 TOR3A AC100778.3 NFKB1 RN7SL346P KCNAB1
IPO4 SETD3 PPP1R14C RRP1 TRPC4AP GLTPD2 ZNRF3 PSMD5 ZMAT5 CAPRIN2 NFKBID C6orf136 LRCH4 QDPR RBAK AL353708.1 AL353803.4 LARP7 NEAT1 TMED1 MSL2 TAFAZZIN AC005280.1 CKAP2 AC022007.1
PON2 RAI14 ZEB1 TSNAXIP1 NLRX1 CCDC170 SNAPC5 ZNF397 RPL6 CTDSPL2 NOP9 CCDC33 GALNT1 MYL6 TMEM69 PPP4R3A ENSG00000260233 IMP4 OPRL1 BBLN LIMK1 TRIAP1 CHPF CLPTM1 WARS1
ORC2 NEMP2-DT PIGN ORC1 FBXO25 MAP4K3 LINC01864 LOC105372480 TMC4 ENSG00000221990 MCRIP1 LINC00667 ESPN FBL ITGB1-DT STK25 WDR82 QSER1 SMAD5 DUSP9 ATL1 DENND6A MT1A HSF4 UTP23
CNGA3 PABPC4 SCN1B SHMT2 PSMG2 TTPAL TOMM20L FAM78B FSD1 ZC3H7B AC117394.2 TSPAN4 HERC1 ENSG00000272916 SCAI EI24 YAP1 AL133396.2 CBLN3 CHRAC1 GNPAT AC008760.2 ZNF70 PURB SBF1
DHX33 CENPN RANBP3-DT INTS2 ENSG00000258082 ST3GAL4 PIH1D2 PLSCR2 TTC17 KIRREL2 PREX1 PHKB AC007780.1 CIAO1 WDR55 TMC7 APLF GMNN TTC7B LOC124900243 DOCK8 GCOM1 QSOX1 MTHFD1L TMEM259
ATOX1 PITX1 SLC9A6 DVL2 H2AC11 RTL10 HIVEP3 ZNF281 GPCPD1 METTL5 CRIPTO CCDC61 ACP3 MRPL9 DHX36 UBR5 PAX6 SLFN13 CRYL1 COPG2 PDE3B RAB43 SLC29A2 TRA2B KRT8P12
TOR1A TPR RNU5E-1 DPP7 EHHADH DNAJB5-DT MYB POLR3D PODXL KCNJ6 MSH4 NPC1 ENSG00000253917 SACK1A FBXL4 C1orf210 NIPBL ZNF598 ABHD11 ENSG00000276386 ATP6V1G2-DDX39B VPS50 EPCIP-AS1 SEPTIN9-DT TRIM24
KLF10 LOC107986277 MTCP1 PCIF1 ENSG00000267278 BCAN-AS2 FA2H SGK1 NDUFAF6 SOS2 E2F4 SFRP5 CCDC150 PRKD3-DT PPM1M ZNF852 AC009560.1 PGM3 MOB1A PPP1R35-AS1 ARHGAP27 NEMP1 ABCA17P ENSG00000272205 SKIC2
TUFT1 ZNF540 KCTD12 NDUFAF4 TBCK ID1 STRAP DNLZ HIPK1-AS1 LINC02356 AC005779.2 AL031773.1 AC092117.1 YWHAZ AC010735.2 EFCAB7 AC091212.1 PSRC1 ZNF564 ZDHHC8 ZBBX CFAP20DC MCMBP HOMER3 CCDC57
ARFGEF1 RAD52 TFG CCDC107 VPS36 PAFAH1B1 NCOR2 DHRS7 CEP68 RN7SL824P RNU6-8 LDLR NACA AL442067.1 TCP11L1 SERTAD1 SRP9 ENTR1 ENSG00000261242 HSPA9 GPN2 MEIS2 RAET1K PXN MAN2B2
ACSS2 DEK PDZD11 LRRN4 SYT17 MIR3928 SMAP2 CTXN2 ENSG00000224277 AGL ASXL1 PNPLA8 RBM12B-DT SORT1 HSDL2 PCNP KDELR1 NOP16 FBXO30 ATF6-DT C17orf114 EXOC8 SETD2 CHAC2 ACSF2
ZNF322 ENSG00000272269 PURG AC000403.1 ZSWIM9 SLC7A11 WRNIP1 TTC8 FZD3 ENSG00000133808 BLOC1S5 ZNF2 NSUN5 NUP153 MIIP MANEAL IFNAR1 NUDCD2 GRHL1 MRPL30 RBM19 ENSG00000245958 AC120498.9 CYGB GNPDA2
PRRC1 DLL4 NOMO2 CNGA1 AL139420.2 COMMD6 CPSF7 LOC100420083 TMEM181 ASF1B AP000255.1 NFKB2 DNM2 ENSG00000253133 PRAME ENSG00000254610 CHORDC1 SLC30A6-DT FAM222B AL117335.1 ACYP1 MDGA1 KDELR2 KCTD20 RFC1
LOC124904701 WNK1 LINC02593 CTHRC1 MIPEPP3 TVP23A DTL DRG1 ENSG00000279005 ENSG00000249240 PYCARD PGAM5 AFP LOXL1-AS1 SYCP2 ENSG00000274605 FHAD1 ENSG00000229703 CD63-AS1 UXT-AS1 EEF1AKMT1 POLR2M HES6 LBX2 MEX3D
CETN3 RNU6-2 AC026124.2 HBM TMEM187 MELTF-AS1 LOC102723305 ENSG00000258101 EVPL ENSG00000266950 MAP4K4 SLC25A26 ENSG00000283189 DDX19B HES1 SNAI2 ENSG00000261349 DAGLB STK26 C6orf89 ZFTRAF1 TUBGCP4 USP39 CSPP1 NDOR1
SSNA1 CHMP7 JRK GPS1 DRC10 MKI67 DRAM1 RHOF ACADSB ECI2-DT WHR1 PPM1K CEP128 HNRNPA3 CASK FAM86HP ZFAND2A GABRE C17orf75 GRSF1 UBE2G1 GTF2H4 FERMT2 PDHB ENSG00000204685
SNHG25 ADAR ENSG00000280152 ATG16L2 CPEB2-DT ENSG00000258072 DHRS2 ZNF394 IREB2 GLI4 SLC25A45 AMFR ZNF44 ESAM-AS1 SCAMP2 RNH1 ENSG00000256100 SC5D WNT9B MIR5008 ALB THAP1 DNAAF3 DMWD ENSG00000238290
ENSG00000272172 ATXN2 LOC101928053 FAM234B MAPRE2 SCN8A DIP2B SUPT7L CPOX TMCC3 ENSG00000256646 FEN1 MYO18A UPF2 ELK4 AC005786.2 ADNP2 VAPA TMSB10 TPI1 MAPK7 AC073263.2 PER2 EEF1A1 MICAL1
HISLA AC022098.4 PRR14 PSAP TTC41P ENSG00000259319 PIK3CB CD320 FAM229B MOB1B ZPR1 RPL4 ENSG00000261348 SSC4D RPP14 ENSG00000225975 ZNF337 ZBTB33 PIGV MSH5 CNPY2 KATNIP CPEB1-AS1 PPP1R1B DGKQ
MUC12-AS1 HCCS-DT SLC1A5 APIP HNRNPA0 AGPAT4 HIKESHI CLDND2 POLR1A ZSCAN5A EXOSC9 ZNF337-AS1 AMIGO1 DIRC3 MRPS6 ZNF382 ZNF585A ZBED4 MAP2K1 SESTD1 RNF208 LOC105372832 YTHDC2 CCDC106 SEC61B
ENSG00000227110 ENSG00000273154 TBC1D12 TLE5 RAB35 RPL36A PPARA PLK3 FER LRP5 PRELID3A IFT80 RAB3D SCAF1 CCT4 ENSG00000247735 PUM1 BCAS4 MYL9 CAMTA2 VILL OCIAD1 BMF FAM162A ZBTB7A
ENSG00000269476 MED11 VAMP3 CHMP1B DISC1 GTPBP1 B4GALT3 STAG3L1 PPIL6 MST1R ARB2A CARMIL2 FBXL14 SYNE4 KIAA0753 THAP6 MYO15B AHI1 OSBPL3 ENSG00000255054 RPL5 AJUBA LINC00467 AC073896.4 NR1H2
NUMA1 CRYBG2 CMC1 RAP1GAP2 PAQR8 ZNF304 ENSG00000263627 RNF213-AS1 GAB2 RDH11 SERPINB6 TADA3 AC012150.1 CDC73 RFFL CLUL1 MAP1LC3B2 TOP6BL COX14 MEMO1P4 ENSG00000214439 ZNF837 ENSG00000260924 ANAPC10 MXRA8
AC096920.1 CIC IGFLR1 PSMC3 MIR7153 AC021188.1 CCZ1 CLEC4OP POLR2J2 GYPA RPRD1B LINC00466 ARPC1A MAP3K2 ENSG00000228616 PRELID3B N4BP3 GLIS2-AS1 PKD1 ENSG00000263884 ENSG00000242797 ZNRF1 CCDC38 ARFGEF2 TP53BP2
RN7SKP114 HESX1 RBM39 PPP1R16A SNAPC2 PITHD1 ZBTB17 RTL6 PIKFYVE LINC02259 AL353801.3 HNRNPR TESMIN LINC02777 ADCY9 ICAM1 STUB1-DT MRPS34 CLP1 SRSF4 LRRC56 NHLRC1 ENSG00000263307 LDHA SLC6A19
TKFC ARHGAP4 NDUFV3 ENSG00000225511 PRR12 SLC41A2 SAT1-DT RMP64 RAB20 FAM91A1 AC027601.3 TTC9B TMEM65 EIF1 AMBRA1 ENSG00000260714 MMACHC NFASC VPS37A OLFM1 NQO1-DT COQ5 MRPL12 NOL11 KPNB1
ACTN3 AC093677.2 CCNYL1 AP5B1 SLFN5 ENSG00000274874 PARVB TMEM106B ENSG00000250222 KDM6B EXOSC8 CBLB NEK5 UBE2E2-DT TAP1 LINC01278 AL683813.1 RBBP9 TATDN3 ACP2 PIMREG RAB6A NDUFA11 ENSG00000261304 BAMBI
POLR3G ZNHIT6 ETS1 PRKD3 MECOM PNKP KCNJ4 TOMM34 ENSG00000239969 RPL23 PSD4 HOXC9 AC093074.1 ANKRD34C-AS1 KAZALD1-DT PKD1P6 ZNF526 RIPOR1 CCER2 MARK4 PATL1 ANAPC16 AC003965.2 POLR2K MIS18A
ABLIM3 RNU5F-1 CLCN4 ALDH3A2 OBI1 BCDIN3D ENSG00000260493 TEDC2 ENSG00000224614 ECI1 PHYH GSEC ADPRM ACOT2 TSC22D3 ZBTB10 RSPH3 MIR345 ENSG00000214265 NALF1 HMCN2 CCDC138 ENSG00000283352 ADGRE5 YBX3
LINC03014 SACM1L NDUFC1 IPO13 PLD2 NUDT4 SEPHS1P6 RPS4X BIRC2 TXN2 GRN SYNPO KLK13 AC009126.1 SSH2 DLL1 RILP SF3A3 WDR7 SEC61A1 ANAPC15 KCNQ1OT1 NHERF1 RNVU1-26 SORD2P
TENT5C-DT HSPA4 AUH RBAK-RBAKDN METTL4 THOC5 HDAC6 RLF ULBP1 NR2F1 ZCRB1 GPR137 DCUN1D2 ICMT-DT MED29 ZNF517 RBM15 TUBB3 TP53I13 SDHAP4 OTX1 SKA3 MPI VIRMA DNAJC8
ZCCHC10 IL6ST ENSG00000258957 ARSB CDKN1B AK4 LYPLAL1 CPS1 SMARCA5 DNMT3B NEURL4 LINC02684 AC115619.1 ENSG00000262583 RPL37A ZBTB40 ADO LIAT1 LINC01347 PTPN4 TMED7-TICAM2 MILIP MINK1 ENSG00000213383 NSD2
HHATL-AS1 PARG EEFSEC AQP11 ELOVL3 LATS1 H1-10 WDSUB1 PRMT5-DT ULK1 AC010336.1 VCF2 ZNF816 TRIT1 MIR3189 PLA2G4C MIR1302-3 ZNF284 ZNF862 NACC1 LHX6 MAPK14 TSC22D2 PTDSS1 PBLD
USP28 GRIA2 HECTD2 FASTKD2 SLC38A6 KAT2A EIF3H SF3B5 DPH1 ENSG00000268364 VPS13A-AS1 SNRPE LHX3 MVD ZNF286B MIR210 DHRS11 MIR5588 SRXN1 MIR4515 AC074032.1 KLHL29 TMEM11-DT TMEM121B FGFR1OP2
SHISA5 ARG2 PPCDC TBP WDR45B DMAC2 METTL2B BLTP2 KLHL28 RDM1 TUSC3 ENSG00000186854 GID4 SLC40A1 MGST3 ENSG00000223799 ZBTB46 TMEM45A EIF5 CMBL BAZ1B ATP13A3 CHCHD4 NOXO1 VRTN
SNED1 KIF18A ZNF766 RFX5-AS1 RPLP1 IQCK ZNF641 GPATCH4 RNF114 GOLGA1 NBPF9 ZCCHC24 OSER1-DT POU2F1 USP20 ANKRD13C CATIP-AS1 ENSG00000239523 ENSG00000272057 SUCLG1 C8orf48 ZMAT3 HGS HILPDA-AS1 KAT14
KANK1 RN7SL836P AL355075.4 KRTDAP TNNT3 ARF3 TIMM22 MCM8 HLA-DMA RRAGB ATAD1 DPH6 HERC2P2 SNHG17 CIMAP3 AFG2B DLST ENSG00000227398 ZNF689 MKLN1-AS CHAMP1 ZNF426-DT TSPOAP1 LAPTM4B RNF7
BCYRN1 ENSG00000233246 CDKL3 RABL2B MIEF2 ENSG00000276302 AKAP10 MYD88 TPCN2 GALNT9 NUP62CL PIP4P1 SRGAP2 CCDC93 F12 GPR176 CBARP PGA3 APOBEC3B UTP25 LRIF1 PPP2CA APOO RNVU1-6 METAP2
AC020922.4 NKIRAS2 WDR19 BRWD3 ENSG00000260537 ARMH3 RPL24 BUB3 NDUFB6 HINT2 SIX5 ATP23 WTIP HMGB2 NMT2 ZNF143-AS1 EBF4 ENSG00000268784 ESCO1 ZNF692 RPL8P5 OBSL1 FXR2 LINC00229 FHL3
RDM1P5 ESYT1 DOK4 USP22 CDK2AP1 ANAPC5 NPW AGMAT TIGD6 RNU2-17P TP53INP2 TBC1D22A RPL17-C18orf32 EXOC1 ENSG00000253669 TRDMT1 FADS3 CEMIP SIN3A CNIH2 ENSG00000270761 NFYB RERE SETBP1 UAP1
BYSL IRS2 ENSG00000267905 CMPK1 RAB2B TICAM1 DNAJB12 TMX1 ST6GALNAC2 SCN9A ENSG00000275693 ORMDL3 MAFF UQCRB AC114271.1 CLSTN1 VEGFB ENSG00000268903 SAXO6 ENSG00000271002 SURF4 TET2 USP9X CEP57 AL132857.1
TFAP4 RAB40C FAM120AOS THBS1 GMPR2 DLGAP1-AS6 STAU2 LINC03146 ENSG00000267477 KLHL22 KCND2 LRRC61 ARPC2 MSMP MRPL55 UROD PRAME-AS PPID NGEF KLHL27 COPRS NET1 NAA16 MEAF6 KTI12
AC006483.2 SESN1 DPCD KIFC3 SPOCK1 SLC25A15 SYNDIG1L ENSG00000200084 SERBP1 ENSG00000260285 WDR25 TEN1-CDK3 TTC23L FBXO48 KIF4A TMEM106C TIPE1 SMARCD2 FGD4 POLR2L CFAP65 ENSG00000279799 HAGHL MET LINS1
AL033528.2 CHMP2A SCFD1 AL034428.1 KLC2 MARK2P19 SCAF11 ENSG00000250244 SNHG26 ENSG00000257839 MED1 NR1I2 RSAD1 SIKE1 ETV2 IDI1 GFRA2 NOLC1 AC026691.1 MAN1B1 ZMYM4 WSCD2 SLC16A5 AC134349.1 SRRM3
POMT2 PPP4R3B COG1 ERI1 JAGN1 ACTB PSPC1 IDH3G IL1RN CEP72 SOX8 STAG3L4 LOC124904769 VRK3 TMEM91 MCOLN3 KIF9 DHX40 MRNIP-DT ENSG00000259164 AC133552.5 ATF2 NCAM1 UNC93B1 APPL1
ENSG00000237073 ADGRA3 GRM1 RNPS1 POLDIP2 ADRA1D XYLT2 CEBPA RPL13P5 EXOC6 CBR3-AS1 MANEA-DT RNF38 SHROOM1 SVIP PRKRA PHF20L1 AP000640.1 CASTOR3P H2AC13 ZNF570 L3MBTL3 DEPDC5 AC009570.1 ZNF544
MGST1 DPM2 GABRB3 ECHDC3 SNAPC3 AGTPBP1 GOPC AL591926.5 BTK LOC107984948 ZNF436-AS1 CDIP1 MAP3K10 ZNF853 CDRT8 BIN1 AC090912.1 SAMD3 RIT1 AC245060.5 SNHG8 STK36 TECR ESCO2 ZNF574
ENSG00000255139 THEM6 FAM227A PACSIN2 HACL2 NALT1 C8G LRATD2 SPACA9 AC013391.3 DDX1 ELOA COP1 LINC00620 PPP1R7 DNAAF4-CCPG1 CHEK1 RAB14 ADA SUMO2 ENSG00000272525 FST C11orf98 ENSG00000236153 COPZ1
ASAP2 ENSG00000276784 ETS2 SPRED2 TAF6L BRI3 RFC4 DPY19L3-DT NCAPH OLFML2B ZNF473 ZNF319 RMDN3 SLC4A5 ATP8B1-AS1 AKR1A1 ENSG00000259579 ZNF175 C1GALT1 GDNF LYZ SMCHD1 LMNB1-DT APTR STX18
USP27X SPOUT1 SAFB MIR3131 FAM89B SCO1 PSTPIP2 ERVE-5 INO80D ZNF746 SCNN1G COX4I1 VPS72 ANKRD16 EML6 SERHL2 ATR IQCN ARHGEF10 LINC02831 CPXM1 TMEM41A CALU FLOT1 NIP7
CPAP MMADHC HBS1L PFN4 RAD1 RBMX EMG1 ZNF696 MRPS5 ZBTB12 ENSG00000229947 CIB1 SLC39A6 NEK6 RNASEH2C SNORD15A FADD CHCHD3 LINC02693 ENSG00000203709 EXOC1L RIPK4 COCH SPATA20 ASL
IWS1 TFAM AC092720.1 NR1H3 AL023803.3 ACY1 TMPRSS4 NOL4 HPN FAM221B TBCCD1 POP4 CCDC34 UBE2I ZBTB48 MIR3912 MAN2B1 ATMIN TBL2 FAXC CARMIL1 ALG1L10P ZNF438 ASRGL1 RAD9A
MPND HBG2 MIS12 EED UBE2H ZFX EIF2A KIF5B ENSG00000272741 PELP1-DT DEDD2 CD81 RPS24 CHPT1 H1-9P NKAPD1 RNASEK-C17orf49 DYSF MOSMO AFF4 MTTP RBM8A MTERF1 TGDS DGUOK
ZNF841 CTTN IP6K1 CPED1 LINC02614 ATP6V0B EMX1 ENSG00000267112 AC015849.2 NOTUM ZNF621 ESRRA LINC00680 AC096992.2 RBM38 AC016737.2 MRPS35 PRPF31 AL358613.2 BAX CERS4 UBALD1 ABHD17B CRIP3 ENSG00000250938
KCTD10 UFD1 RNF19B ZNF761 YARS1 ENSG00000280987 RRAS2 KRT18 ZNF710 OXA1L MPZ FOXO3 SLC3A1 KCTD21-AS1 SKIL IPPK APOBEC3G RHEBL1 FKBP3 PER3 ENSG00000196741 HS3ST3B1 MAN1A2 SMIM12 COQ4
ECH1 STT3A PWWP3A ZGLP1 AC004597.1 EIF4G3 CACNG2 ENPP1 TTLL12 ARL2BP SKP2 SHBG ARHGDIB C22orf39 C5orf24 SMU1 ENSG00000280440 GABBR2 TSTD2 UBA52 POFUT2 ENSG00000225398 NHSL1 ANKRD13A ENSG00000255508
FHIP1B WWC3 ENSG00000215067 ASTILCS MALSU1 HACD1 MRFAP1L2 FIRRE FCGRT PCCB FLJ33534 BHLHA15 RN7SL1 ENOSF1 PECAM1 ACAA1 CLCN7 GPN1 IFT140 CCAR1 CYB561 PPME1 PASK ZNF239 UPP1
ENSG00000279742 DPY19L1 PANK2 AIDA SLC35G2 BRAF ENSG00000283023 CNN1 C11orf58 SLC5A3 WDR31 ENSG00000272259 ENSG00000242162 RMI2 ZNF391 ENSG00000234844 LOC124900179 BRAP ENSG00000281010 SBNO1 TAF10 KLHDC4 TARS1 SPRYD4 WDR5B-DT
SPAST RNF213 DIAPH1 WASL-DT PPP2R3A TK2 TOR1AIP1 ZBTB32 OPLAH PTPRG SEC22C AL023881.1 MDH1 SRGN ZNF654 LIM2 BRWD1 TBC1D8 ENSG00000227634 MAP4K3-DT FMR1 DAG1 HELZ BX284668.6 LITAF
TMEM237 ZDHHC16 TTC33 LINC01144 ENSG00000279114 ZNF844 NUBP1 PPP3CC AC015574.1 TAF5L FAM86EP SPOCD1 GOLIM4 COX7A2L ENSG00000255292 RND3 AP2A2 KDM6A SAP18 IMMP2L TEX264 ITFG2 ENSG00000186184 DRC9 SURF6
ATP1A1-AS1 ZNF84 GRIPAP1 GATA6-AS1 LINC02387 RNF34 ARMCX2 GLB1 RNF44 ENSG00000223475 SGSM3 ENSG00000215878 RALGPS2 LSM8 KCNAB2 RCCD1 PTGR3 TCFL5 CR1L GNAO1 NME1 ITGA2 VASP ERG28 AL592295.4
ENSG00000232848 SLC25A28 RRM2B ECI2 TMEM147-AS1 GFI1 CCNE2 GLTC1 ITFG1 IMMT SUSD4 ENSG00000119812 ENSG00000249673 ABHD17A MAP1LC3B CASTOR2 AC000035.1 STX7 ERBB2 SUSD1 FOXJ2 TTC14-DT RBM10 TOM1L2 ENSG00000261717
CCDC69 THAP10 ACOX1 PALB2 GPR158 LINC01270 ALG10 SSX2IP ENSG00000272273 SAMD4A CENPS-CORT ANKRD50 PFKM SYMPK ZNF680 TRAJ23 MIEN1 TMEM131 ST6GAL1 R3HCC1 SRRM2-AS1 PLAGL2 ENSG00000255966 MAPKAPK5 TTC31
ELAC2 SARS1 AGGF1 CFAP298-TCP10L SPATA2 TRUB1 AKIP1 ZNF384 ASCC1 FDPS ERFE LINC-PINT PDE4DIPP6 MBTD1 RAB39A NDUFA13 GNE JDP2 LOXL3 LAMTOR3 COL6A4P1 CORO1B SCML2 ICAM2 COX8A
SRM ENSG00000276089 KLF1 ZMIZ1 CTBP1 MSANTD2-AS1 HAR1B LOC100289230 ARL15 USP8 AC023347.1 ENSG00000231265 SCYL3 RINT1 RGS20 JAM3 DNAJA1 ACP5 ENSG00000267952 CBX8 OAZ1 WDR46 ZSCAN21 CDK18 ENSG00000269054
MTOR CGRRF1 AL355001.2 SPICE1 DSE MOB4 FHIP2A ATP8B2 NUCB1 MCM9 C9orf43 DGAT2L7P CD9 GALNT11 PHRF1 NAA11 E4F1 OSCAR FKBP1A MIR4754 BORA SNAPC4 PAPPA2 APMAP CRY2
PSMA7 TM2D1 THAP9-AS1 CTSV TRIP13 FBXO6 TMEM150A MXD3 RPS13 IFRD1 GPR101 RTL8A ENSG00000272145 TAF13 MIS18BP1 RNF215 NCOA2 PEDS1 MAP3K13 LINC01010 LAD1 HSD17B8 CNOT6L EFNA1 ACSL6
UBXN4 MIR3659HG HMG20B TMEM51 SLC35E4 NFX1 MAEL SPINK4 BISPR CTSD ENSG00000280403 ZFP36 WASF2 RFC3 SPIN1 LOC124901355 POM121C APLP1 FBXO46 TRIM45 SIAE RBM33-DT ZDHHC1 CEP120 EEF2KMT
PEDS1-UBE2V1 SLC1A3 NNMT IFIT5 SQSTM1 ABITRAM ENSG00000225640 ZFAS1 DUS1L ENSG00000268790 ENSG00000258689 LOC392266 ZNF502 ENSG00000244513 SRD5A1 CYP17A1 GARIN5A MIR5093 HIST1H3C CACNA1A MARF1 CKLF ENTPD1-AS1 ZKSCAN2-DT AC073288.1
TYW3 ENSG00000275161 SETD4 ENSG00000267173 ZNF781 ZNF569 C9orf72 BCL2L1 CLIC1 ATRN ALDH1A2 SPTB EZR ENSG00000242242 LENG9 PDXDC2P RUNDC1 KATNAL2 NQO1 CDHR3 SLC43A2 GNPTG INPP4A ENSG00000271784 PABIR3
NSUN6 ENSG00000243024 GDPD1 TMEM138 TOPBP1 OPN3 MIR219A2HG TXNDC15 AL392086.1 AF129408.1 MCOLN1 NEU3 ALKBH5 TWF1 TRPM7 RFXANK NDUFAF3 GTF2H2C COX7B ENSG00000255234 METTL26 CD63 CEP19 RBM14-RBM4 SH3BGR
CRNKL1 TMEM144 S100A14 RTN4IP1 CTB-30L5.1 GMFB CBLL1-AS1 GRIN3B SELENOO ENSG00000251026 LMF1 UQCC4 ATAD5 PLEKHG5 TMC6 ENSG00000259755 ENSG00000249590 HSP90B1 MRPL48 ENSG00000268858 ENSG00000280530 R3HCC1L TMEM263 KCNIP1-AS1 RNU6-859P
SLC25A35 PSPH NOC2L ANKAR TMEM177 AC138932.5 ENSG00000273297 RNASE11 NOS3 PIGX AC115618.1 OAZ2 SHQ1 MIER3 RUSC1 TRAPPC1 ENSG00000267148 ENSG00000280916 EMC1 AL354977.1 MAPK8IP2 INTS7 ANKFY1 ARK2N PANX2
GTF2B STK16 PACRG ZNF527 WDR87 AC005332.4 MARK2P10 VSIG10L LOC124902769 SDCBP L3MBTL1 RPH3AL VCPIP1 TMPRSS9 WIPI2 FAM24B ENSG00000279489 TIMCC SNHG31 CARF RFX3 SLC9A8 GFUS MTMR9 FOXL2
ENSG00000267778 ENSG00000260338 ANKH FRS3 EEF1B2 SPEN ENSG00000215158 DNAJC13 AC090607.5 LIN52 MKNK1 AC078962.3 ARNT MTNAP1 ZMYM3 HERPUD2-AS1 ZNF343 ENSG00000235647 SNORD12C AXL UBQLN1 MIR4522 CCDC12 PPIL2 TAPT1
STARD3NL SLC39A13 PDIA6 GCNT2 TFDP2 MAPK6 THOC6 NAPEPLD CHIT1 AEBP2 BCL2L2-PABPN1 AC026471.1 CEP290 ZNF688 MRPS33 SCARB1 ELOVL6 ATPAF2 ZNF512 ENSG00000237753 CRAMP1 ISCA2 AL133467.2 FIBCD1 SGO2
CHERP GNG10 TARS3 AMMECR1 SLC71A3P RSRC1 LHFPL5 TIAM1-AS1 RRM2 ARHGDIA SEPTIN5 SPC25 MRM3 KCNK5 MYORG SLC23A2 TERF2 RNF170 PEX10 CD200 STK40 ABCC2 FRAT2 LINC01605 CYP21A2
BPGM NPAS1 CTNNA1 TMEM109-DT TMED9 NUDT5 RNU6-1216P CT75 SLC1A6 TRMT1 FPGT PDGFB PDF ENSG00000260274 ENSG00000176700 SREK1 ENSG00000275674 JAG1 ENSG00000159712 RBM17 AC127024.2 FAM20B PECR HNRNPA1 TLK1
AVPI1 SELENOM ZFYVE19 SRRM5 CNOT1 ARHGEF1 SGSM2 AEN AC010333.3 UBE2G2 ENSG00000145979 MGAT5B ZNF595 ASB1 ALG2 ZNF41 COX7A2 TMEM258 WBP1 MAN2C1 GTPBP2 DTD1 METAP1 ENSG00000233058 ANXA4
DUSP8 LSM11 FBXW2 ENSG00000258704 THAP12 MAP2K3 TET1 ABCC4 AC006504.7 SPRED1 SMPD4BP TSLIG1 MRPS27 MZF1 NAB1 FAU AC015802.5 CLN5 B4GALT7 ACTA2 PLIN3 ADAP2 LINC02002 FANCI TSPOAP1-AS1
GRK3 E2F3 TLE3 ENSG00000255145 SYT5 ENSG00000238123 DISP3 GTF2IP1 ALG1 GH1 MFF DYM AC069213.1 PDP2 ZNF227 RER1 LCIIAR GPC6 ATF7 PIGW ZNF620 FGD5-AS1 AMN1-AS1 ENSG00000269095 CAPN7
HEATR5B CCSER2 CUL7 PLD6 ENSG00000233483 LNCMB1 HSPH1 HS2ST1 GNAL TANC1 CCDC42 TRIM52 ITPKC RNA5SP243 STAC2 AC090115.1 CDCA8 PYY INPP5D ZFYVE27 NKX6-3 IQANK1 MIR3613 TDRD3 MED8
PLEC ENSG00000253395 PSMG3-AS1 AC010530.1 CNKSR3 ZNF721 REDIC1 FAM216A EXOSC4 VAMP4 KLHL32 NCAN MAP2K2 APRT MTX3 FNTB MIR132 RPS3A CMC4 AC068418.1 FNDC3A RASAL2-AS1 USP5 SLC25A40 HEXIM2
ENSG00000279744 CCNJ IDH1-AS1 IQCB1 MRPL38 TUBD1 ADCK5 ENSG00000273724 TNFRSF1B ENSG00000253390 IL2RB MIR4664 RNA5SP324 CDK11A RFX1 DPY30 MRPL52 IFT122 NKTR WDR48 S100A2 SNRK CEP85 PLK5 RPS15AP29
AL358472.4 MNAT1 SRRD CLN6 AP3B2 ENAH PHC2 ENSG00000259132 ZIC2 SORBS3 EEIG2 POMP DCLRE1B KCNJ11 B3GNT4 PTMA IL6R AL359710.1 MTMR9LP CREB3 WDR24 FGF22 AP3S2 GPHN CENPA
BRME1 ENSG00000231471 AL583722.2 ZXDC B3GNT8 RPF2 GRIN2D DUSP1 MAST2 GAK BTG3 SLC52A2 KCMF1 CRADD NRP1 ATP6V0E2 RNVU1-28 PPP1R12A SZT2 GNA13 NEURL2 GNPDA1 ATP13A4 ZFAND6 RPN2
CA1 VMP1 GCSAML MTLN ZNF180 CYP2R1 NUDT16-DT SNX3 NUP50-DT NIFKP7 AC009133.2 AL021878.2 RC3H1-DT LOC102723324 ACD EXOSC2 RUVBL1 FMR1-AS1 GSTCD JTB CCNI MRGPRG TTC23L-AS1 XPA GEMIN6
RPS6KB2 SEH1L BRSK1 CCS ETV3 SNRNP48 CBX3 CCNA2 CARHSP1 NUDCD3 ARID3A IQCC SETX ENSG00000239500 PRKCQ SNX2 FCHO2 RNY3P11 SNRPG NFE2L1 STK35 MICAL2 RBBP6 NUP50 METTL22
ANGPT1 ZBED5-AS1 UBL5 DDX11 CCDC9 ENSG00000238132 S100PBP PCTP GPR19 XRCC6 PILRB FAM241B DENND1A SLC35F2 DNPEP-AS1 LINC01124 SNX5 SKP1 MIR548AW ACACA CTSH ERP29 DOP1B ANKRD24 CDPF1
RHPN1-AS1 C8orf44 SBF2-AS1 ATPSCKMT STK4-DT TPM1 GPR37L1 PFKFB2 MSRB1 ENSG00000268230 COMMD5 CRTC2 EFNB1 UCKL1 MRPL17 BCL10 AGPAT5 IL11 KATNA1 PHF3 ENSG00000236514 TSG101 TTLL4 CYB5D1 MROH5
ETV6 ENSG00000267360 ELOF1 NQO2-AS1 PGAM1 CD59 ATXN1L RAB3A ENSG00000258017 AL136131.2 APBA1 AC008121.2 CPEB2 VDAC3 UBE2Q2P13 GPI H2AC7 DEAF1 ENSG00000280607 FBXL12 MIR146B SH2D7 ANKRD13D UBE2Q2P1 DICER1
CD247 KIF3A TOR2A ENSG00000252211 PARP10 USP14 BLCAP NAMPT CRK GET3 CKAP4 SYNPO2 AL157813.1 ERN2 FASTK OAT ROMO1 ENSG00000257155 POLR1H ANGEL2 PELI1 SMIM14-DT FBXO33 AC005229.4 MRPL28
TPRA1 AC103952.1 AGBL5-AS1 ACBD5 LOC105378933 ENSG00000228323 NSG2 EFR3B COQ10B PEA15 Z97653.1 QNG1 ENSG00000261147 AL035427.1 MIR7-3HG GANC ENSG00000279708 BCAT2 MFN2 KDM4A FBXL20 KLKP1 HCP5 ZNF468 NIBAN3
AAMDC NANP RNVU1-22 LINC01353 CTU1 AACS AL449266.1 ZMIZ2 ENSG00000260702 BCRP2 HMGCL HNRNPUL2-BSCL2 RAP2A FIZ1 AC084864.1 NPL LOC100506235 FBXO9 IDH1 TARDBP NCR3LG1 UNC5B NSMF ACTR10 DNAAF19
PGD DNAJC1 WDR59 RECQL5 VPS54 MYL3 LINGO1 GSTP1 RPS6KC1 AC004522.3 AC105177.1 ZNF619 LOC105369147 VRK2 ZNF606-AS1 CHRNA4 AASDH SMTN ENSG00000249898 RNMT CAPN1-AS1 CFAP410 UBE2D2 SLC25A42 FCHSD1
KMT2E TRAPPC4 SMARCB1 HEMK1 PRPF18 ABCC6 TAX1BP3 SF3B2 RESP18 GLI3 DNAI4 DDX6 MIR5696 AC020931.1 SNORD27 MYL6B-AS1 STIM2-AS1 TULP4 YIF1B JMJD6 UFSP1 RABEPK POP7 MIR210HG PHLDA3
ENSG00000225914 ZBTB24 NLE1 VIRMA-DT ENSG00000269303 DPYSL2 SUGT1P1 ENSG00000279140 RPS10-NUDT3 ENSG00000250762 PHC3 CARM1 ENSG00000279861 LIN37 AGO3 ENSG00000277922 POU3F1 ZNF416 SLC35E1 AC023906.3 DUSP14 SF3B4 COQ2 FOXD1 SRRM2
ATP2B4 C1orf159 CDT1 KCTD3 WHRN PRPSAP1 MAN1A1 TRIM25 LINC02026 ENSG00000250923 ZNF33A PAQR9-AS1 AUP1 ENSG00000237947 ZSCAN16-AS1 MSH5-SAPCD1 PARPBP ABHD14A-ACY1 LRRC42 MARCKSL1 CAB39 ZNF333 LOC124903667 RB1 UVRAG
KIDINS220 ZNF518A ZNF143 BCCIP ENSG00000273184 ENSG00000225138 HDGF RBL1 C3 ENSG00000226036 LINC01925 UBLCP1 SLC8A2 USP7 SLC35E2B ENSG00000213160 ARHGAP19-SLIT1 RESF1 KLF6 ENSG00000256206 LIMD2 SSH1 C18orf54 AP001893.3 AATF
P4HA2 TRMT1L NDUFA2 LRATD1 ENSG00000260342 CTSA PRKACB HNRNPC GINS1 NDC80 SULT1A2 PRMT9 GRAMD1A GLYCTK SLC35A4 ENSG00000242440 RNU6-1039P LOC124904631 SHF POLR2J DNAJC30 RPL10P7 LOC102724023 MAD1L1 CDKN1C
POM121 AC026401.2 MYL5 LINC02608 RNVU1-21 ELP5 SKIC8 ENSG00000260170 PFDN4 SAP30L-AS1 VEZT AC010326.3 TMEM52 AKAP13 AC016831.1 SRFBP1 UIMC1 PPP1R13L LINC01287 NFIC ASPHD2 PPDPF MRPS2 AL139424.1 NICN1
SUMO3 STMN3 KPNB1-DT GTF3C3 AC068205.2 DONSON RSBN1 CDK5RAP1 AL356859.1 DEMA1 ENSG00000249740 PACSIN3 IER3 ZNF790 LOC101929698 MND1 AC104985.1 USB1 DMAP1 TBC1D2 ENSG00000279579 TUT4 CCDC137P1 GDPD5 ZNF221
